Organism: Rattus norvegicus
Source: Gene Ontology annotations
Aspect: molecular function
Evidence codes: IBA biological aspect of ancestor; IEA electronic annotation; ISO sequence orthology; ISS sequence or structural similarity

Genes annotated directly (1):
- Kars1 (lysyl-tRNA synthetase 1): enables, ISS; IBA; IEA; ISO

GO term: ATP:ADP adenylyltransferase activity
Catalysis of the reaction: ADP + ATP = phosphate + P(1),P(4)-bis(5'-adenosyl)tetraphosphate.
Identifier: GO:0003877
Parent terms: is a adenylyltransferase activity
